Organism: Homo sapiens
Source: DSigDB
Evidence: PubChem bioassay activity

Targets (3):
- ATXN2 (ataxin 2): Potency 12.5893 uM; Potency 28.1838 uM
- DRD1 (dopamine receptor D1): Potency 0.1995 uM
- CBX1 (chromobox 1): Potency 14.1254 uM

Compound: Octoclothepin
